BL9239 (GREB1)
Homo sapiens, Harmonizome dataset NURSA Protein Complexes

Set type: protein complex
Association: protein-protein complex associations by identification of protein in complex recovered using IP-MS
Measurement: protein complex by immuno-precipitation followed by mass spectrometry

Genes (175):
ACTB, ACTL6A, ACTN4, AHNAK, ALYREF, ARCN1, ARID1A, ARID1B, ARID2, ARL1, ARMC8, BAG3, BCL7B, C4B, CCAR2, CCT3, CDK7, CLTA, CLTC, CNOT1, COPA, CORO1C, CPSF6, CRBN, CSRP3,
DCD, DDB1, DDX17, DDX21, DDX3X, DDX5, DDX56, DHX9, DKC1, DNAJA1, DPF2, DSG1, DSP, EEF1A1, EEF1A2, EEF1D, EEF1G, EIF2S1, ERCC2, FBL, FHL3, FLJ22184, FLNA, FLNB, FN1,
FUS, GAPDH, GAR1, GID4, GID8, GREB1, GTF2H2C, GTF2I, H2BC8, HNRNPA1, HNRNPA2B1, HNRNPA3, HNRNPF, HNRNPK, HNRNPM, HNRNPU, HSP90AA1, HSP90AB1, HSPA1A, HSPA1B, HSPA1L, HSPA5, HSPA6, HSPA8, HSPB1,
KPNA1, KPNA2, KPNB1, LIG3, LMNA, MAEA, MAP2K2, MATR3, MDC1, MKLN1, MYH9, MYO9A, NAT10, NOLC1, NONO, NOP58, NOP9, NPM1, NUP107, NUP133, PARP1, PBRM1, PCBP1, PCMTD1, PCMTD2,
PHKG2, POLDIP3, POLR1A, POLR1C, POLR2E, PRPF6, PRPF8, PTBP2, RAB8B, RACGAP1, RANBP10, RANBP9, RBM15, RBMX, RFC2, RFC3, RFC4, RFC5, RMND5A, RPL7, RPLP0, RPS3, RUVBL1, SEPTIN10, SEPTIN6,
SEPTIN7, SEPTIN9, SF3B3, SFPQ, SMARCA2, SMARCA4, SMARCB1, SMARCC2, SMARCD1, SMARCD2, SMARCE1, SNRNP200, SNRPB, SNRPD3, SNU13, SPATA7, SPATS2L, SPOUT1, SPTAN1, SSBP3, SULT1A1, SYNCRIP, TBL3, TCOF1, TOP2A,
TOP2B, TRIM21, TRIP13, TUBA1B, TUBA1C, TUBA3E, TUBA4A, TUBB, TUBB2A, TUBB3, TUBB4B, TUBB6, U2AF1, UBA52, UBC, UBQLN4, VIM, WDR26, WDR36, WDR90, WTAP, XRCC1, YPEL5, YWHAZ, ZYX
